Compounds and their targets, Probes & Drugs
Organism: Homo sapiens

PD021939: CYP2C9 (biochemical pActivity 4.5); CYP1A2 (biochemical pActivity 4.6); CYP2D6 (biochemical pActivity 5.0)
BMS-488043: CYP2C9 (biochemical pActivity 4.52); ENV (biochemical pActivity 7.72)
BI-135585: CYP2C9 (biochemical pActivity 4.52); HSD11B1 (biochemical pActivity 8.77; cellular pActivity 8.37)
Pentagamavunon-1: CYP2C9 (biochemical pActivity 4.55)
GLPG2451: CYP2C9 (biochemical pActivity 4.58); CFTR (biochemical pActivity 7.96; cellular pActivity 7.75)
Myt1-IN-1: CYP2C9 (biochemical pActivity 4.58); PKMYT1 (cellular pActivity 8.38)
WAY-234032: CYP2C9 (biochemical pActivity 4.6)
WAY-311918: CYP2C9 (biochemical pActivity 4.6)
IACS-8968 (R-enantiomer): CYP2C9 (biochemical pActivity 4.64); IDO1 (biochemical pActivity 7.17; cellular pActivity 7.21)
IACS-8968 (S-enantiomer): CYP2C9 (biochemical pActivity 4.64); IDO1 (biochemical pActivity 7.62; cellular pActivity 7.58)
ADAMANTAN-2-OL: CYP2C9 (biochemical pActivity 4.66)
PMID19309152C2g: CYP2C9 (biochemical pActivity 4.75); CYP2C8 (biochemical pActivity 4.96); HCAR2 (agonist; biochemical pActivity 7.89; cellular pActivity 7.54)
PD191912: CYP2C9 (biochemical pActivity 4.75); SCN9A (biochemical pActivity 7.66; cellular pActivity 6.68)
PD191591: CYP2C9 (biochemical pActivity 4.77); SCN9A (biochemical pActivity 7.57; cellular pActivity 7.57)
WAY-332444: CYP2C9 (biochemical pActivity 4.8)
BAY-7081: CYP2C9 (biochemical pActivity 4.8); PDE9A (inhibitor; biochemical pActivity 7.82; cellular pActivity 6.91)
HP661: CYP2C9 (biochemical pActivity 4.84)
PD227831: CYP2C9 (biochemical pActivity 4.85); CYP2C19 (biochemical pActivity 5.1); TGR (biochemical pActivity 4.8)
PD191590: CYP2C9 (biochemical pActivity 4.89); SCN9A (biochemical pActivity 7.59; cellular pActivity 7.64)
PD226490: CYP2C9 (biochemical pActivity 4.9); CYP3A4 (biochemical pActivity 5.35); CYP2C19 (biochemical pActivity 4.4)
N-(benzyloxycarbonyl)-l-valine: CYP2C9 (biochemical pActivity 4.95)
PD229998: CYP2C9 (biochemical pActivity 4.95); CYP3A4 (biochemical pActivity 5.8); CYP2C19 (biochemical pActivity 5.9)
BC-7013: CYP2C9 (biochemical pActivity 4.96); CYP3A4 (biochemical pActivity 5.72); CYP2C19 (biochemical pActivity 4.81)
X-165: CYP2C9 (biochemical pActivity 4.98); CYP2C19 (biochemical pActivity 4.34); ENPP2 (inhibitor; biochemical pActivity 7.26; cellular pActivity 7.26)
PD242595: CYP2C9 (biochemical pActivity 5.0)
PD189779: CYP2C9 (biochemical pActivity 5.0); CACNA1C (biochemical pActivity 4.58); EPHX2 (biochemical pActivity 8.52)
PD189792: CYP2C9 (biochemical pActivity 5.0); EPHX2 (biochemical pActivity 8.24; cellular pActivity 8.52)
TC-I 2014: CYP2C9 (biochemical pActivity 5.0); KCNH2 (biochemical pActivity 4.8); TRPM8 (cellular pActivity 9.1)
PD134489: CYP2C9 (biochemical pActivity 5.01); BRAF (cellular pActivity 7.32)
RO5101576: CYP2C9 (biochemical pActivity 5.03); LTB4R2 (cellular pActivity 6.79); LTB4R (antagonist; biochemical pActivity 8.1; cellular pActivity 8.15)
PD082546: CYP2C9 (biochemical pActivity 5.05); CYP3A4 (biochemical pActivity 5.14); PLK1 (biochemical pActivity 8.7)
PD134492: CYP2C9 (biochemical pActivity 5.05); RAF1 (biochemical pActivity 7.14); BRAF (biochemical pActivity 8.7; cellular pActivity 8.7)
ervogastat: CYP2C9 (biochemical pActivity 5.06); CYP2C19 (biochemical pActivity 4.24); DGAT2 (inhibitor; biochemical pActivity 7.76; cellular pActivity 8.55)
IDO1-IN-19: CYP2C9 (biochemical pActivity 5.06); IDO1 (biochemical pActivity 9.75; cellular pActivity 8.52)
PD189192: CYP2C9 (biochemical pActivity 5.06); SCN9A (biochemical pActivity 6.94)
PD191735: CYP2C9 (biochemical pActivity 5.09); SCN9A (biochemical pActivity 7.77; cellular pActivity 6.5)
PD119472: CYP2C9 (biochemical pActivity 5.1); KIF11 (biochemical pActivity 5.6)
WAY-305731: CYP2C9 (biochemical pActivity 5.1); RORC (biochemical pActivity 4.45); CYP1A2 (biochemical pActivity 5.4)
IDO1-IN-18: CYP2C9 (biochemical pActivity 5.2); IDO1 (biochemical pActivity 9.8; cellular pActivity 8.7)
PD191594: CYP2C9 (biochemical pActivity 5.21); SCN9A (biochemical pActivity 7.77; cellular pActivity 7.77)
